microRNA set: phagolysosome assembly (GO:0001845)
Species: Homo sapiens
Database: miEAA, GO Annotations indirect mature

microRNAs (5):
hsa-miR-615-3p, hsa-miR-26b-5p, hsa-miR-24-3p, hsa-miR-221-3p, hsa-miR-222-3p
